# epithalamus development

Organism: Danio rerio
Source: ZFIN single-gene phenotypes, by affected structure or process
Aspect: biological process

The progression of the epithalamus over time from its initial formation until its mature state. The epithalamus is the small dorsomedial area of the thalamus including the habenular nuclei and associated fiber bundles, the pineal body, and the epithelial roof of the third ventricle.

Genes whose perturbation gives this phenotype (2):
- pitx2 (paired-like homeodomain 2): (process quality) zf15Tg + MO9-pitx2 ZDB-PUB-140513-407; (process quality) zf15Tg + MO5-pitx2 ZDB-PUB-140513-407; (process quality) WT + MO5-pitx2 ZDB-PUB-140513-407; 1 more
- tbx2b (T-box transcription factor 2b): (disrupted) zf104Tg + MO4-tbx2b ZDB-PUB-080414-4; (disrupted) tbx2b<c144/c144>; zf104Tg ZDB-PUB-080414-4; (disrupted) tbx2b<c144/c144> (AB) ZDB-PUB-080414-4; 2 more

Further genes annotated to more specific terms (10):
bsx, daam1a, fgf8a, kctd12.2, med12, mib1, noto, sec61a1a, sox2, ulk2

Identifier: GO:0021538
Parent terms: is a animal gross anatomical part developmental process; part of diencephalon development
Child terms with annotated genes: habenula development (11)
